Organism: Xenopus laevis
Source: Gene Ontology annotations
Aspect: biological process
Evidence codes: IEA electronic annotation

Genes annotated directly (2):
- myocd.S (myocardin S homeolog): acts upstream of or within, IEA
- myocd.L (myocardin L homeolog): acts upstream of or within, IEA

Further genes annotated to more specific terms (6):
- atp11a.L (ATPase, class VI, type 11A L homeolog)
- atp11a.S (ATPase, class VI, type 11A S homeolog)
- mapk14.S (mitogen-activated protein kinase 14 S homeolog)
- rbm24.L (RNA binding motif protein 24 L homeolog)
- rbm24.S (RNA binding motif protein 24 S homeolog)
- rbpms2.S (RNA binding protein with multiple splicing 2 S homeolog)

GO term: regulation of muscle cell differentiation
Any process that modulates the frequency, rate or extent of muscle cell differentiation.
Identifier: GO:0051147
Parent terms: is a regulation of cell differentiation
Regulates: regulates muscle cell differentiation
Child terms with annotated genes: negative regulation of muscle cell differentiation (1); positive regulation of muscle cell differentiation (5); regulation of smooth muscle cell differentiation (1); regulation of striated muscle cell differentiation (5)
